Bone Diseases, Metabolic
Homo sapiens, Comparative Toxicogenomics Database

Identifier: MESH:D001851

Marker or mechanism genes (13):
- ALPL (alkaline phosphatase, biomineralization associated): PMID 26773408
- ANKRD11 (ankyrin repeat domain 11): PMID 17986521
- CTC1 (CST telomere replication complex component 1): PMID 22267198
- CYP27A1 (cytochrome P450 family 27 subfamily A member 1): PMID 24381012
- CYP2R1 (cytochrome P450 family 2 subfamily R member 1): PMID 24381012
- DHCR7 (7-dehydrocholesterol reductase): PMID 24381012
- ESR1 (estrogen receptor 1): PMID 18505767
- GC (GC vitamin D binding protein): PMID 24381012
- KCNMA1 (potassium calcium-activated channel subfamily M alpha 1): PMID 21695131
- LRP2 (LDL receptor related protein 2): PMID 10052453
- MMP2 (matrix metallopeptidase 2): PMID 17440987
- PHOSPHO1 (phosphoethanolamine/phosphocholine phosphatase 1): PMID 26773408
- SLC20A1 (solute carrier family 20 member 1): PMID 26773408

Therapeutic target genes (1):
- IGF1 (insulin like growth factor 1): PMID 11014614
